Organism: Bos taurus
Source: Gene Ontology annotations
Aspect: biological process
Evidence codes: IEA electronic annotation

Genes annotated directly (1):
- RYR2 (ryanodine receptor 2): involved in, IEA

GO term: calcium ion transport into cytosol
The directed movement of calcium ions (Ca2+) into the cytosol.
Identifier: GO:0060402
Parent terms: is a positive regulation of cytosolic calcium ion concentration; is a calcium ion transmembrane import into cytosol
